# gga-miR-16c-5p

Organism: Gallus gallus
Source: miRDB v6.0
Method: targets predicted by MirTarget, scored from 50 to 100; a score above 80 is most likely real

Predicted targets, score 80 to 90 (273):
AAR2, ADAMTS5, ADAMTS6, ADARB2, ADCY5, ADPRHL1, ADRB2, AGO1, ANKRD10, ANLN, ARHGAP19, ARHGAP20, ARHGAP25, ARHGAP39L, ARL3, ARMH4, ARPC5L, ARPP19, BAIAP2, BCL7A, BTF3, C1GALT1, C1QL1, CALM1, CAPN9,
CAPZA2, CCDC43, CCNYL1, CCR7, CCSAP, CD8A, CDC37L1, CDR2, CEBPZ, CELF6, CGAS, CHAC1, CHMP5, CLIC5, CLNS1A, CLOCK, CMPK1, CNKSR2, CNNM2, COBLL1, COLQ, CPD, CREBRF, CRH, CRYM,
CSMD2, CTDSPL, CTNNAL1, CUL2, DAB1, DAGLA, DCAF12L2, DCAF4L2, DLL4, DMXL1, DNAJC16, DNAJC19, DNAJC6, DOCK11, DOCK7, DUSP7, DYNLT3, EDA, EED, EIF4E3, EPCAM, EZH1, FAM199X, FAM217B, FAM81A,
FNIP2, G0S2, GAS2L3, GCN1, GDE1, GK2, GRIA3, GRM7, H6PD, HAGH, HAPSTR1, HDAC1, HEPHL1, HIC2, HIPK3, HNMT, HSPA4L, IARS, ICA1, IFFO2, IL2RB, IL31RA, IL33R, IMPAD1, INSR,
IST1, ITGBL1, KALRN, KCNA6, KCNJ2, KCTD20, KCTD7, KLHDC8A, KLHL18, KPNA3, KRT75L2, LIN28B, LIPT2, LOC101748913, LOC107051846, LOC121106448, LOC418927, LOC422442, LRIG1, MAGI3, MAN1A2, MAP1LC3A, MAPK8, MAT1A, MCM3AP,
MED26, MEOX2, MOB3B, MPZL2, MTHFR, MTOR, MVB12B, MYEF2, MYLK, MYO5A, MYRIP, N4BP1, NANP, NATD1, NEBL, NEXMIF, NFATC2, NKD1, NKX2-1, NOC4L, NOS1, NPY5R, NT5DC3, NTNG2, NUDT4,
NUP50, OPRL1, OSBPL3, PABIR2, PASD1, PCSK1, PDCD5, PDPK1, PDYN, PELI2, PEX11A, PHF19, PHKA1, PHKA2, PI4K2B, PIK3R1, PIM1, PLA2G15, PLA2G4B, PLCE1, PLEKHB2, PLXNA2, PNISR, PPM1H, PPM1K,
PPM1L, PRDM4, PRKCZ, PTGFR, QKI, RAB11B, RAB23, RAB32, RAB9A, RAB9B, RAI14, RAP2A, RAPGEF6, RARB, RBM6, RCBTB2, RECQL5, RERG, RESF1, RGS8, RGS9, RIOK3, RNASE6, RNF111, RORA,
RPAIN, RPS6KA3, RRN3, RSPO1, SACK1F, SARNP, SCRG1, SDF4, SELENOI, SELENOO, SEMA6D, SERPINB2, SHKBP1, SIAH1, SLC25A42, SLC35B1, SLC40A1, SLC45A3, SLC4A4, SLC6A11, SMNDC1, SMURF2, SMYD3, SNRK, SNX24,
SNX8, SOCS6, SREK1, SRPRA, SSH2, SSR1, ST3GAL2, STK39, STXBP5, SYNE3, SYT14, TAB3, TBL1XR1, TCAIM, TEDC1, TMEM181, TMPRSS3, TNFAIP3, TNFRSF13B, TOLLIP, TP53INP2, TPD52L2, TRAF6, TRIM23, TROVE2,
TSC22D2, TSPAN17, TTC39B, UBN2, UHMK1, USP12, WSB1, WWP1, XK, XKR4, YARS, YWHAH, YWHAQ, ZBTB46, ZC3HC1, ZCCHC24, ZDHHC21, ZDHHC23, ZER1, ZMAT3, ZNF280D, ZNF292, ZNF652

Predicted targets, score 90 to 100 (213):
AAMDC, ABL2, ACBD5, ACSL3, ADAMTS3, ADAT1, ADRA2C, AKT3, ALS2L, ANKRD26, ANKS1A, AP1M1, ARHGAP5, ATG4B, ATP13A3, ATP6V1B2, ATXN2, AVL9, BAALC, BICD1, BRD1, BTAF1, BTRC, C1orf21, CACUL1,
CAMSAP1, CAPN7, CCDC85C, CCL19, CCNE1, CCNJL, CDCA4, CDK17, CEP85L, CHCHD3, CHD2, CHIC1, CHMP2B, CHRNA5, CNOT6L, CNTNAP1, COL12A1, CPEB2, CPEB3, CSDE1, DCLK1, DDX3X, DGKQ, DLL1, DNMT3B,
DPH3P1, DPP8, DPP9, E2F3, EMC2, ENTREP1, EPHA5, ERLIN2, ETNK1, EXPH5, FAM78A, FANCI, FBXW7, FEZ2, FGF7, FOXK1, GEN1, GFER, GPAT3, GPR63, HELZ, HGF, HLF, HVCN1, IGDCC3,
IGSF9B, IHH, IPO7, IRS4, JAG1, JAKMIP3, KANK1, KIAA0930, KIAA1958, KIF1B, KIF21A, KIF5C, KL, KPNA6, LGI2, LOC419409, LRRC32, LRRTM1, LSM11, LURAP1L, LYN, LYPLA2, MB21D2, MBNL2, MFN2,
MIEF1, MOB4, MSMO1, MTMR3, MYO1E, NAGPA, NBEAL1, NEDD4, NEMP1, NF1, NOL4L, NSMF, NUFIP2, NXPE3, ONECUT2, PAFAH1B1, PAK3, PAPPA, PCDH17, PCDH9, PHC3, PHF13, PICALM, PISD, PLPP1,
PLPP3, PLXNA1, POU2F1, PPM1E, PPP2R5C, PRKAR2A, PTDSS1, PTPN14, PTPN3, PTPRR, RAB40B, RAD51B, RASSF8, RECK, RELN, RICTOR, RIMKLB, RND1, RNF10, RNF216, RNF34, RNF43, RUBCN, SALL1, SALL3,
SCAF11, SEC24A, SESN1, SGK1, SHROOM2, SIK1, SKI, SLC12A2, SLC12A7, SLC25A37, SLC4A8, SLIT2, SMAD7, SMAD7B, SMURF1, SNX16, SOS2, SPRY4, STC1, STOX2, STRADB, STXBP3, SUCO, SVEP1, SYNGAP1,
SYNRG, TBPL1, TCEB1, TENM2, TFDP2, TGFBR3, TLK1, TMC7, TMEM120B, TMEM55A, TMTC2, TOMM34, TRMT9B, TTC39A, TTPA, UBASH3B, UBE4B, UBR3, UBXN7, UHRF1BP1, ULK1, USP15, USP25, USP3, USP42,
USPL1, VAT1, WEE1, WIPI2, XKR6, ZBTB43, ZCCHC2, ZCCHC6, ZFHX4, ZFR2, ZFYVE28A, ZNF367, ZNRF2

Transcript models since retired from RefSeq, score 80 or more (279):
XM_015279660, XM_015290856, XM_015282889, XM_015291940, XM_015283854, XM_015294199, XM_015290855, XM_004935339, XM_015291988, XM_015275298, XM_415304, XM_001235392, XM_015284212, XM_015280066, XM_015283863, XM_015282814, XM_015290456, XM_416715, XM_015290453, XM_004940601, XM_004937533, XM_419698, XM_015276619, XM_015291129, XM_015278708,
XM_015285434, XM_015280742, XM_015283011, XM_004942746, XM_015282882, XM_015294841, XM_015280698, XM_015293823, XM_015283984, XM_424684, XM_015284730, XM_015284939, XM_015280746, XM_015296153, XM_015291131, XM_015281832, XM_015287486, XM_004940500, XM_015282891, XM_415651, XM_015301124, XM_004935338, XM_004940505, XM_015289957, XM_015291943,
XM_015279063, XM_420182, XM_015291942, XM_015277937, XM_015292067, XM_015289410, XM_015300479, XM_015279663, XM_004939917, XM_015287489, XM_015274401, XM_015276393, XM_015281364, XM_004934760, XM_015297713, XM_015281900, XM_015291515, XM_015284398, XM_015284938, XM_015290375, XM_015295324, XM_004937725, XM_015280718, XM_015282885, XM_015300399,
XM_015284937, XM_015280738, XM_015294839, XM_015287487, XM_422773, XM_015292784, XM_015299079, XM_015274385, XM_015283855, XM_015288805, XM_015294352, XM_015272814, XM_015302242, XM_015292386, XM_015300383, XM_015277123, XM_015300476, XM_015278922, XM_015276873, XM_015286387, XM_015281831, XM_015283749, XM_015276553, XM_004940617, XM_015287273,
XM_015278160, XM_015277328, XM_015288439, XM_015291146, XM_015284514, XM_015274440, XM_015300478, XM_015275283, XM_015282881, XM_015299078, XM_015276394, XM_015294376, XM_004947757, XM_003642463, XM_015291134, XM_015277945, XM_015291127, XM_015291130, XM_015282888, XM_015290860, XM_015284940, XM_415406, XM_015284941, XM_015275798, XM_015294875,
XM_015278953, XM_015276555, XM_015291937, XM_004947452, XM_004940602, XM_004941554, XM_015291944, XM_015282886, XM_015290451, XM_004940502, XM_015281040, XM_004937284, XM_015291139, XM_015281838, XM_015285289, XM_015300124, XM_015300200, XM_015299635, XM_015300127, XM_015282815, XM_015281029, XM_015281043, XM_015285288, XM_015275926, XM_004937283,
XM_015284942, XM_015275281, XM_015278496, XM_015274392, XM_015281935, XM_015292118, XM_015292248, XM_015290266, XM_004949588, XM_004941065, XM_015282883, XM_015282884, XM_015299077, XM_015299072, XM_004934455, XM_015277124, XM_015282890, XM_015300475, XM_015282887, XM_015274396, XM_015275797, XM_015291941, XM_015288705, XM_015291132, XM_015301620,
XM_015291947, XM_015278444, XM_015275300, XM_015288799, XM_015291728, XM_015290450, XM_015290427, XM_015300384, XM_416008, XM_015296519, XM_015291128, XM_004939911, XM_015290857, XM_015289832, XM_015291143, XM_015275297, XM_015274436, XM_015277630, XM_015276556, XM_004937731, XM_015282793, XM_015280065, XM_015296321, XM_004940501, XM_421964,
XM_004942673, XM_015299634, XM_015294840, XM_425086, XM_015274431, XM_015283859, XM_015274382, XM_015290433, XM_426268, XM_015291781, XM_415936, XM_015299073, XM_015290449, XM_015281836, XM_015291945, XM_015291145, XM_015281936, XM_015281048, XM_015276399, XM_015287475, XM_015286386, XM_420892, XM_015274407, XM_015281061, XM_015299075,
XM_004940510, XM_015283860, XM_001234658, XM_015278388, XM_015286513, XM_015294195, XM_015291135, XM_015290428, XM_015281833, XM_015275800, XM_015294314, XM_004937722, XM_015283857, XM_015290861, XM_015277329, XM_015299636, XM_015294842, XM_015290457, XM_015276519, XM_015274443, XM_015288794, XM_015300400, XM_415108, XM_418290, XM_015281898,
XM_415178, XM_015282794, XM_015294193, XM_015274425, XM_015284829, XM_015279757, XM_004940506, XM_015291986, XM_015281819, XM_004937723, XM_015297239, XM_015283382, XM_015290455, XM_004947756, XM_015291140, XM_004934761, XM_015282892, XM_015292610, XM_015299023, XM_015294874, XM_015284554, XM_015289011, XM_015288813, XM_015274411, XM_015290822,
XM_015291136, XM_004939910, XM_015277284, XM_015294250
